Organism: Mus musculus
Source: miEAA, NPInter mature

microRNAs (2):
- mmu-miR-330-5p
- mmu-miR-326-3p

microRNA set: NONMMUG010235
